# diacylglycerol cholinephosphotransferase activity

Organism: Sus scrofa
Source: Gene Ontology annotations
Aspect: molecular function
Evidence codes: IBA biological aspect of ancestor; IEA electronic annotation

Catalysis of the reaction: CDP-choline + 1,2-diacylglycerol = CMP + a phosphatidylcholine.

Genes annotated directly (2):
- CHPT1 (choline phosphotransferase 1): enables, IEA; IBA
- CEPT1 (choline/ethanolamine phosphotransferase 1): enables, IEA; IBA

Identifier: GO:0004142
Parent terms: is a CDP-alcohol phosphatidyltransferase activity
